WAY-327524
Homo sapiens, Probes & Drugs

Targets (7):
- GAA (alpha glucosidase): biochemical pActivity 5.15
- HPGD (15-hydroxyprostaglandin dehydrogenase): biochemical pActivity 4.65
- HSD17B10 (hydroxysteroid 17-beta dehydrogenase 10): biochemical pActivity 5.0
- HTT (huntingtin): biochemical pActivity 5.1
- LMNA (lamin A/C): biochemical pActivity 4.75
- MAPT (microtubule associated protein tau): biochemical pActivity 4.62
- SMN1 (survival of motor neuron 1, telomeric): biochemical pActivity 4.65
